Gene list: GOMF_DNA_ENDONUCLEASE_ACTIVITY
Species: Homo sapiens
Database: MSigDB 2026.2.Hs, GO molecular function
Description: DNA endonuclease activity
Exact source: GO:0004520

Members (63):
ALKBH1, ANKLE1, APEX1, APEX2, APLF, ASTE1, BIVM, DCLRE1C, DFFB, DICER1, DNA2, DNASE1, DNASE1L1, DNASE1L2, DNASE1L3, DNASE2, DNASE2B, EME1, EME2, ENDOG, ENDOV, ERCC1, ERCC4, ERCC5, EXO1,
EXOG, FAN1, FEN1, GEN1, HMGA1, HMGA2, MBD4, MGME1, MLH1, MRE11, MUS81, N4BP2, NEIL1, NEIL2, NEIL3, NME1, NTHL1, OGG1, PMS1, PMS2, POLB, RAD50, RAD51C, RAG1, RBBP8,
RPS3, SETMAR, SLX1A, SLX1B, SND1, SPO11, TATDN1, TATDN3, XRCC1, XRCC3, XRCC5, XRCC6, ZRANB3
